Organism: Arabidopsis thaliana
Source: AGRIS AtRegNet (part 3 of 6)

DAP-seq targets, PMID 27203113, continued:
AT5G40630, BUD2, AT4G15450, AT5G44894, DWF1, AT1G28400, AT1G63850, CHX24, LFR, PGL34, UKL5, ADK1, AT1G07500, AT4G04730, AT4G15563, AT3G51171, TSC10B, BZO2H3, NAC080, AT1G08210, DWA2, MIR416, PDLP1, IBR5, LSU2,
AT5G50150, PDF1.4, AT4G32330, AT2G13710, AT2G32520, AT2G19970, RNR2A, AT2G18530, AT4G23820, PSD, PBP1, AT1G48290, AT4G09644, AT4G09790, NAP1;1, PUX3, AT1G66690, RTFL18, QKY, AT1G08220, AT3G11870, GSTF14, MYB121, AT1G45332, AT1G31110,
AT5G39240, LCR49, AT4G04547, AT3G50520, BGLU34, AT5G57400, CKL6, AT1G36960, AT1G43280, AT3G23970, IRX12, AT4G38860, AT3G30418, AT2G42460, AT2G39390, GulLO7, MIS12, AT4G27870, AT2G29020, NFU4, AT2G32795, BOP1, BNQ3, AT3G10180, SYCO ARATH,
AT4G30010, ckl10, AT1G53600, AT1G75800, ATMS1, AT1G26620, AT5G27240, TRM12, IDL1, MIR863, NBR1, XTH31, AT3G45673, AT2G23148, AT1G13630, AT2G09860, AGP13, RAN4, WNK9, AT5G26320, AT5G33428, UMAMIT23, AT2G28410, WRKY28, ABF1,
HMGA, AT2G05330, TCP12, ArRABA1h, OPT6, AT3G12010, AT1G30130, AT2G12461, ABCB9, CBSX4, AT4G31410, AT2G15017, WRKY35, MIF3, AT1G79120, HAC2, AT5G16453, DD46, AFH1, AT2G22340, AT2G25380, AT1G37120, AT5G13181, AT5G24940, DCL1,
maMYB, MDHAR, NIR1, AT2G36220, AGP2, AT5G55508, BAP2, AT5G30450, AT1G61260, GPX1, AT4G12050, AT4G08895, MYB52, AT1G70944, AT2G33890, AT3G28918, AT1G04430, AT1G52390, AT1G36700, AT3G46270, MBD1, AHL1, AT2G12935, AT2G23860, CYP97B3,
AT1G34500, AT2G28620, AT5G42500, AT3G17430, NET1C, ARFB1C, AT1G38140, AT1G29270, AT4G06676, AT1G22410, AT4G14105, LARP1c, AT5G07675, PDE149, AT1G66920, AT2G28580, AT3G28580, RR22, AT3G49650, REM22, BGLU43, AT3G44690, DEK1, HCF101, AT4G18380,
ALY4, ATRER1A, AT5G44730, AT4G06522, AT5G33270, AT5G46530, AT2G25280, AT2G10000, emb1579, AT3G27180, CYP82G1, AT2G31240, CYP705A16, AT3G53950, AT1G69485, AT4G19750, SPS2, MC5, ATB' BETA, AT1G62840, AT1G04900, CDG1, CB5-D, ERD14, AT3G21940,
PHO1, AT5G56990, AT1G02660, AT5G36297, AT4G19520, AT1G26921, ABCG13, WRKY21, NdhS, AT2G42910, AT2G16190, AT3G44713, NIP1, ERF14, AT5G45560, AT1G75400, AT5G37960, TRM22, AT4G02110, ELF5A-1, ERF71, AT2G38370, AT3G45243, AT2G18162, ROPGEF6,
AT3G13760, AT5G43520, AT4G33070, SPH1, GA20OX2, AT1G03610, EDA11, SPX4, AHP4, AT1G59710, bZIP7, IQD29, GAD3, GSTL1, SNRK2.7, UMAMIT8, LTL1, KCO1, TOPP8, AT2G29995, scpl35, AT3G51290, AT1G56210, AT2G31940, COV1,
AT2G16490, AT1G46192, IPT8, AT1G27240, NAC090, AT5G37030, AT4G25920, AT1G34904, scpl30, AT3G47160, AT1G45231, AT5G52770, ILL6, AT3G13610, WPP2, AT1G24010, ADAP, AT3G44170, AT5G35370, AT2G11600, AT4G08340, AT2G18090, LCR33, AT2G23820, AT5G48490,
AT1G22460, LCR73, NIG, ERF8, CSLG2, AT5G18310, AT1G51085, AT5G03705, AT3G53940, AT2G19710, AT3G32180, PUM13, AT5G57720, AT4G32272, CXE12, AT3G44215, RALFL25, CRR3, AT5G10560, AT5G33390, AT5G51030, AT5G03120, AT1G50954, ERCC1, MAP65-1,
AT3G48070, AT1G11540, PKT3, AT5G24820, AT4G35160, AT3G32040, AT3G28550, AT4G10170, AT2G17880, ATBFRUCT1, AT5G21030, CYP76C7, CCB3, AT1G62301, scpl28, AT4G03670, AT2G35130, AT4G28775, AT5G60430, AT1G35430, TCP20, AT4G20230, AT1G55430, AT4G12545, RK1,
RRA2, AT4G21895, AT1G23037, AT5G57000, APT1, CLPP4, MYB23, AT5G47225, IQD16, AT3G43430, AT1G27000, AT3G42721, AT1G73620, AT5G42760, PTR4, AT1G75891, AT4G18540, LCR4, CRF3, AT5G27340, LAC8, AT1G31440, AT5G25430, AT1G61830, AT5G54130,
AT1G52810, NF-YA4, AT4G09760, emb2076, AT2G04080, PGR3, RR1, AT2G36040, MIR773a, AT1G20970, MLO8, GH3.4, PCR2, IAA14, AT1G02952, AT1G80450, G18E, AT2G12410, AT5G59930, AT4G14226, AT5G46300, AT4G36430, AT1G23410, AMT2, ERF2,
TCP5, AT1G47810, AT2G26600, AT2G17460, AT3G01730, MYB22, AT1G10900, AT3G42700, AT4G08868, MDO1, AGP30, AT5G34920, PLL3, SUVR4, AT3G18640, AT5G05350, AT1G43290, AT4G11230, AT3G15380, AT1G06640, AT1G03890, MIR169a, AT2G06780, CYP79B3, AT1G35516,
AT2G09890, AT3G28770, AT5G34560, AT4G33230, AT1G47497, AT1G33740, MYB104, CEF, AT4G00755, AT3G25400, AT5G56840, AAP5, AT5G35753, TOM6, KCS3, AT4G11190, TCP16, AT1G69981, CSLD2, AT1G80831, IRX15-L, AT1G25260, AT5G28660, AT3G52360, AT1G73760,
CEJ1, AT5G11325, AT1G07160, SEP2, AT5G08460, AT5G44250, RCF3, AT5G33315, AT4G32475, AT3G30841, AT1G32390, EXT3, TOC33, CYP71A12, AT5G59070, PAS1, AT2G43140, AT3G20610, NCED5, AT4G08420, AT1G52440, BPC7, VEL1, AT1G36510, ORP3C,
JAG, AT2G13350, RTFL4, KCO5, AT3G49040, AT1G50140, NTT, AT3G62520, AT5G28894, AT5G63620, TRM21, AT5G50360, AT1G19900, AT3G31915, RALFL26, AT2G25185, AT1G16620, AT1G28591, FAB1C, AT5G41840, AT5G19950, AT4G01650, AT2G24761, AT1G73210, AT3G47295,
mMDH2, AT2G31432, AT3G27290, NTMC2T2.1, RTNLB3, AT1G70640, AT3G50610, PFA-DSP2, ECT1, GUT15, AT5G45275, IQD22, OBP2, AT5G55530, AT3G04150, AT5G60090, AT5G26731, DL1D, AT3G27027, AT5G45230, AT5G38240, SSL2, AT2G15610, NRT1.7, AT5G27606,
TCP1, AT5G20870, AT1G23201, AT5G11070, AT5G54200, AT1G53180, SHM1, PnsL4, AT1G66245, PAP2, AT2G39130, AT4G01000, AT3G44115, CLE10, AT4G00905, PPD6, AT3G30650, LNG2, AT1G13360, AT1G65210, AT2G46535, ZFP8, COB, AT1G72590, P5CS2,
AT3G56220, AT5G49780, AT4G04630, Iqd4, AT1G04445, AT5G24180, BG3, WAVH2, MIR847, JAL34, AT5G64342, AT3G49270, AT2G18196, AT5G28491, AT1G43763, AT1G23100, INO80, BCE2, HSL2, AT5G28170, LBD42, HKT1, AT2G04170, AT1G68650, AT1G72180,
AT1G64035, RTFL19, AT3G43832, MLP423, BGLU40, AT1G70518, DEG4, BGLU1, AT5G24890, AT3G11800, AT5G33392, PDE135, AT2G22201, APT4, TAT7, AT1G42520, AT4G10280, PAB7, LCR30, AT3G01310, MET1, AT3G28540, LCR11, AT3G28980, AT5G25422,
AT1G68470, AT5G01300, NAT7, AT2G06500, AT4G11860, AT1G53040, AT4G25170, AT2G20298, AT4G14720, AT1G47530, AT5G37900, AT3G19850, AT5G26286, AT4G10500, AT2G06845, AT5G52067, AT5G05650, AT5G53592, AT4G14470, AT5G60700, AT1G62790, AT2G40520, AT1G78480, AT1G77682, WRKY49,
AT4G12410, AT1G77190, SBP3, BETA-VPE, SPDS1, A/N-InvC, AT3G47610, AT1G05090, AT5G38378, AT1G41855, AT1G18780, AT3G13010, AT1G20735, WRKY57, PP2-A13, AT1G21320, RABG3E, AT5G22780, AT4G04393, CID3, AT5G35930, AT1G13607, PPD1, NAC069, AT1G22030,
LCR22, AT5G65480, AT4G08956, EMB2785, AT2G14700, RPL34, AT5G60310, SHR, AT2G36650, CHX3, MUB1, AT2G24960, CYP706A1, AT3G30300, AT5G28287, AT2G34310, ACI1, MYB92, IBM1, AT4G32130, AT1G79300, AT3G23870, AT5G48360, AT2G40110, AT5G33251,
AT1G45150, AT3G29762, AT4G22390, AT3G59340, NAC082, CASP3, XW6, AT5G57010, AT1G56660, DRB2, AT3G27473, AT5G44578, AT2G45120, AT3G24420, AT1G23590, AT4G24015, AT5G37473, TPR1, XTH1, FY, AT1G31850, AT1G69252, AT2G44760, HSP91, TED3,
AT3G24927, AT2G12945, AT4G19645, AT4G03700, NDA2, MIR159a, AT4G19800, scpl10, AT2G38630, AT4G37180, AT4G03660, AT4G32480, AT1G35250, AT1G23200, GolS2, AT5G11220, RBR1, CGA1, ATG8F, AT1G62880, AT3G17060, AT3G25150, RIPK, AT2G19380, AT5G48050,
AT1G33780, AT2G25450, OZF2, LEA3, AT1G53690, PCR11, AT5G48655, AT2G14760, AT5G53110, RTFL2, AT4G24590, AT4G14990, AT5G51510, VIM4, AT5G14130, AT5G45095, AT3G22810, EXO70F1, AT1G31900, CYP705A24, AT1G58130, AT2G04020, AT5G09430, AT5G27770, AT3G29152,
EXO70C1, RBX1, PAP8, AT5G64480, AT2G45590, PP2-B14, CRC, PDLP8, AT5G35560, AT3G44150, CLC-C, MIR167c, AT5G49215, AT5G31838, BS1, PHOT1, AT1G70390, AT3G48030, YLS7, AT1G53070, DDF1, AT3G13650, AT1G52191, AT4G30330, AT4G13100,
AT3G43830, AT3G23450, MIR399a, AT3G42181, HIPP20, GATA1, AT1G02405, AT3G15200, AT1G66220, AT3G42935, AT3G11920, VAB2, AT5G50140, AT3G62097, AT1G47670, ABCG24, AT4G15430, CESA2, AT1G36050, AT5G22620, AT2G17160, AT4G22460, HDK, AT5G41130, AT3G28280,
AT3G20620, AT3G57100, AT3G49050, AT2G15720, ABCI14, PAP10, AT3G14025, BAG1, AT1G13670, AT3G28660, AT1G73602, AT1G62978, VSR7, AT3G59370, TAT3, AT5G63990, IAA20, AT3G23350, PPR596, AT3G45242, MYB95, AT2G18938, GH9B7, BETAG4, AT1G35900,
AT4G05270, AT1G17080, TOC64-III, UBP12, AT4G08610, AT1G06960, SDG20, AT5G40790, AT1G43781, MHX, AT3G45220, TAR1, AT5G23212, CEL2, PP5.2, FT1, UBA 2, AT2G21045, AT1G47940, RPT2, AT1G57775, AT1G49832, AT4G07324, PAN, MIR166b,
AT3G11180, AT2G04043, AT1G55152, AAT, AT1G53265, LDL3, AT5G28610, AT5G59100, AT2G17043, AT1G35710, AT5G14470, MIR414, AT5G51950, TRM4, AT2G26970, AT4G12915, AT3G27425, AT2G05115, AT1G51030, AT2G15850, AT2G36410, AT1G60110, CRK1, AT3G15830, AT2G22145,
NRPC2, MEE8, EMB25, HB27, CLE8, AT5G04500, SCRL17, AT5G28150, AT5G44990, AT5G42680, AT3G22530, AT4G14250, AT5G02890, DOF4.5, SAMC1, AT3G10185, AT1G35745, UBP2, AT1G77940, AT1G51520, XPO1A, AT1G43320, AT4G27450, AT1G01180, AT4G18820,
AT2G10608, AT2G03560, AT5G26090, AT3G43825, QRT1, AT3G49820, EMB3113, AT5G38720, AT5G35657, AT4G17900, GRP16, AT5G29028, TPS1, AT5G63070, AT5G42825, AT1G79150, APE2, AT5G21950, SFR6, CYP71B21, ILP1, AT2G27540, ILL5, AT1G62190, LOG9,
AT1G76240, SLY2, WRKY55, AT2G04100, AT3G25610, AT1G69420, AT2G20463, GRF8, AT5G22450, AT2G05220, AT3G51410, AT5G29015, AT4G13620, OFP16, AT2G12325, KDTA, AT5G33402, AT1G61160, AT3G50301, AT5G22080, AT2G36540, TBL11, SnRK1.3, HA11, AT5G18085,
KDR, AT2G04860, REV, AT1G76460, SHP1, AT2G03200, AT5G10278, AT1G75360, FAR5, AT3G16590, IM, AT4G29790, AT3G50320, CYCA3;4, AT2G36695, AT2G38070, ARI12, PUB9, EDF3, GGPS4, ALDH12A1, AT4G13160, AT5G06350, AT5G35960, OST1,
STS, AT2G28140, NHD2, AT3G24760, AT1G01305, AT3G47210, AT4G06498, AT2G19320, AT3G33070, ICK6, AT1G17495, AT2G05010, AT5G13917, AT4G14350, AT2G18940, AT5G54569, AT5G25425, AT2G19150, BOR5, AT5G42010, SHT, AT5G35737, AT2G03505, CDC5, TRM26,
AT1G01471, AT5G10660, AT3G10195, AT4G08740, FUS3, AT1G21020, AT5G15320, AT3G22340, AT2G11880, AT4G20006, NRT2.4, AT4G03376, AT1G17830, AT5G26280, AT1G70380, AT1G70430, AT1G10140, DTX35, GONST4, AT5G36937, AT5G66770, FDM2, AT4G30240, AT4G18570, ASA2,
AT5G60805, AT5G51910, CLPS3, AMT1;3, AT4G07521, AT1G26680, AT4G01910, ABCG25, AT2G47530, AT1G60480, AIF1, DUF9, AT3G25280, FIB, MMP, AT3G48840, HAT14, ATCAD4, ECA2, AGG3, AT2G32340, AT1G74088, AT4G16563, MGT2, LATE,
AT1G24440, AT4G23720, AT5G53635, ARA12, AT2G46308, PUM14, AT5G50890, AT2G04305, AT5G42690, AT4G28330, bHLH34, AT1G33420, AT1G35614, AT3G25099, TPC1, AT5G35736, AT1G47271, AT1G43005, F3H, AT4G34380, GLR2, KNAT4, AT5G26220, ROPGEF11, AT2G24580,
AT1G69610, RD2, AT2G18480, AT1G26720, AT1G46552, ASL9, AT1G77650, AT4G03732, AT1G73110, AT5G63270, HAT2, AT1G09400, AT3G45180, AT3G22421, TMKL1, AT1G68620, AT3G03040, AT5G48540, PUX4, MAPR2, AT2G27590, AT4G08160, AT5G37478, AT3G57200, AT1G42852,
AT3G44610, AT1G11210, AT4G33770, AT1G48440, AT1G17744, AT3G21933, SAY1, AT3G50350, AT1G59865, AT5G26590, AT1G58010, AT5G48605, AT1G36520, LINC4, AT4G16008, AT4G39195, AT3G59680, INP1, AT3G25660, WRKY13, AT2G06930, MMH-1, AT5G56520, AT2G39400, AT1G26330,
AT2G34140, CYP81D8, AT5G02530, AT1G29240, AT3G01690, AT5G25100, AT4G34930, ATL4, HMA3, UMAMIT21, AT4G28650, AT5G21378, AT5G27603, TET13, FBD1, AT2G42270, HWS, AT4G18940, F8H, AT3G28440, emb2739, AT5G59110, MYB118, DUF6, UMAMIT4,
ACS5, AT1G33190, IQD1, AGL19, APK, AT4G00305, AT2G21188, MGP, AT5G27810, AT4G38340, NAC011, AT3G10330, AT5G11000, SCRL15, AT5G38400, AT4G08490, AT2G25640, AT5G61970, AT1G33615, AT2G11485, AT4G05583, AT4G30097, LACS2, AT3G28990, AT4G01516,
AT1G64235, CYP86A8, AT3G24640, AT2G14600, AT2G27980, GLT1, AT5G11230, AT5G04680, PIP1B, ckl8, AT1G67645, AT3G45480, AT1G20480, AT4G08260, MIR160b, AT2G22795, BLH1, AT2G31018, PHYC, ANNAT2, AT3G53890, PTI1-4, AT3G62080, AT5G05600, AT3G29210,
YUC6, RALFL24, RANGAP2, AT3G28570, AT5G43030, AT3G57790, UK/UPRT1, AT1G75000, AT1G11655, AT4G19450, HDG3, AT5G48020, AT3G22410, AT4G01180, AT1G34440, HFR1, AT3G11950, NHX3, AT1G66060, AT3G24250, AT5G27895, AT3G54080, PFA-DSP1, SPP1, CHX21,
ARPC1B, AT4G02190, AT1G58220, AT5G12440, AT2G19300, AT2G46890, VIT1, AT1G44000, AT3G28410, PSK6, AT3G66652, AT5G46600, NP2, RTFL7, AT1G77200, AT5G64341, MYB9, AT2G21725, AGL90, AT4G04408, AT4G05490, SUE4, AT4G13760, AT3G55680, AT2G40680,
AT2G33280, AT3G06750, AT1G19086, AT5G27900, AT1G10880, AT5G53410, EMB976, AT3G44450, AT5G28052, ATSYTF, CUE1, AT2G05970, AT4G18340, emb1441, AT1G14890, AT1G68872, AT1G13755, AT4G03530, AT3G55254, UGP3, ANK1, AT3G11290, AT1G75070, UGT71C5, AGL55,
AT4G30460, AT1G66090, AT2G33630, AT5G17340, AT5G09670, AT3G45630, AT2G27229, CLE3, URH1, AT4G22800, AT5G58900, NIP1;2, PDLP2, AT1G26930, CRR28, GSH1, AT1G42700, AT1G61930, AT3G57470, AT1G32910, AT5G49250, AT2G30670, AT3G26800, AT4G00750, AT4G33800,
TAF4B, LSH5, AT5G60010, AT4G12930, AT3G18170, AT5G13720, ABF2, mtHsc70-1, AT5G28642, AT4G17260, DER2.2, AT3G43580, MCT2, AT2G40815, CYP72C1, RIC1, AT3G46930, AT4G27652, HP6, AT5G35420, TOM20-3, AT3G50840, CPK16, AT5G44520, TRM25,
AT5G62290, DGR2, AT1G44510, PCAP1, CYP79A3P, AT2G13116, FLA2, PROPEP3, DRM1, AT3G53250, RAD51B, WRI1, AT2G04037, AT2G37362, AT5G47920, PTL, AT5G40030, AT1G48690, AT2G10237, AIRP1, CRK3, MBR2, AT1G09486, ALDH2C4, ATA27,
TPR7, AT4G25845, AT1G34060, AT5G15680, AT-HSFB2B, GSTU3, NF-YC6, AT3G14220, AT5G26692, AT5G04386, AT1G29980, AT5G26670, AT5G01740, AT1G48900, AT2G29030, AT5G27860, NAC042, AT3G43900, AT1G19310, TBL27, PYK10, AT3G62735, AT1G53025, AT3G46610, AT1G18910,
SWEET12, HTA13, AT4G30990, AT3G53270, AT2G31141, AT3G51580, LCR84, AT4G33120, AT2G35580, AT2G03970, AT3G19690, AT2G41830, AT5G51080, AT5G28673, AT1G30050, CPK6, ABCB23, AT3G42100, AT1G75760, PERK13, BAM3, AT2G35658, AT1G22110, AT2G22420, AT1G66710,
AT5G17570, OHP2, FAF4, AT2G03650, AT3G18410, AT1G48780, AT3G52920, AGL38, TRM11, AT4G10613, AT5G23930, UGT85A7, AT1G28280, CK1, AAP3, AT1G51840, STIPL1, AT2G25260, AT3G57460, AT1G28304, AT4G38810, AT5G41280, AT5G41614, AT5G40640, TPPJ,
AT1G09250, RMI1, HINT 2, AT1G77730, AT5G28262, AT3G42720, BRI1, AT1G05540, AT5G25770, AT1G27540, AT1G62305, LHT7, AT1G51538, AT5G22430, AT1G67150, AT3G45935, AT4G37440, MYB27, GSL09, AT2G01973, AT3G19550, AT2G42425, AT5G35290, CGLD27, RTE1,
AT5G25280, AT3G46260, AT2G30300, AT1G63920, ECR1, AT3G57120, AT3G21330, SEC1B, AT3G19045, AT5G19900, AT4G22940, PRK2A, AT3G27200, AT5G35332, LCV1, AT4G24025, AT1G69080, AT1G09510, SHM7, AT2G26520, GPAT3, AT5G64590, OSB3, AT2G45040, AT1G52550,
AT4G23780, AT1G79950, AT3G22620, AT3G49300, AT2G14510, AT3G26000, AT1G34530, KAT1, NAS1, AT1G66530, AT3G29110, AT2G28270, CRU2, AT3G43330, AT3G18282, TET4, GLX2-4, AT3G10760, PTP1, AT5G04320, AT2G25270, AT2G06235, AT1G18900, GATA9, AT3G06590,
SFR2, AT5G38830, PPR40, AT3G48490, AT3G16930, AT5G28823, AT4G19420, NAC001, AT5G22791, LPA1, TADA, AT1G51910, NUC, BGLU29, NRT2.6, AT1G28120, IQD27, AT1G72080, AGD13, AT5G44375, AT1G22403, HTA7, AT4G14272, AT2G20465, WRKY53,
AT1G33020, AT1G30780, AT1G70000, GHS1, AT4G10780, AT3G43573, AT1G43180, AT3G52460, UNE2, AT5G43415, AT4G14103, AT4G39753, AT4G06617, AT3G18362, AT2G32730, AT2G39440, TPS11, MAKR5, AT1G52696, AT4G04130, LCR75, AT4G26810, GATA5, DVL21, RLP51,
AT1G23500, AT3G42140, AT5G66150, AT3G16800, AT5G60520, AT5G25940, AT1G55270, AT2G10240, ALP, AT2G13580, AT2G28060, PHT1;5, AT2G10557, PIP5K9, TMO6, AT4G04050, AT2G13146, AT4G07786, AT3G51890, AT3G48460, MYB3, AT4G08263, AT1G36010, GH9B13, AT1G58150,
AT2G42420, AT3G63006, AT5G47180, SCA3, MYB5, AT1G30350, CYCA1;1, AT3G54410, BETA-OHASE 1, AT1G54650, MPK7, GATA27, GSTU9, AUF2, AT2G14880, COR314-TM2, WRKY70, AT1G08440, AT1G49750, AT1G11880, EML1, AT3G44120, PGSIP7, CM3, AT5G46645,
AT4G16770, AT2G14835, LCR31, SHN3, AT3G59890, EMF1, AT4G37380, AT5G22550, AOP3, AT5G04270, AT4G15740, AT5G01849, HB-3, AT1G26950, AT5G53880, DOF4.4, AT4G31450, AT3G52520, AT5G03110, AT5G42785, AT4G39790, AGP25, AT3G01350, UXS1, AT1G11590,
ROC2, GONST3, SCL5, AT3G42875, AT2G16940, AAP6, CBF2, AT2G35220, GRF11, TGA3, AT3G12130, GSA1, LFY, AT4G36560, FMO GS-OX2, AT1G66100, CYP71A27, GAUT11, AT5G50900, TS1, AT1G36380, AT1G16950, AT5G56420, LSM3B, AT1G49460,
MIR319b, ATG18H, OFP12, AT5G39230, AT1G13200, AT4G19760, ABC4, AT5G37560, AAT1, AT3G55573, AT4G09540, AT2G06060, ABO3, AT4G06701, AT1G13190, AT3G49070, AT5G35413, AT1G29760, SAP7, AT4G33960, AT5G40620, AT1G66940, APRR2, AT4G12220, MYB45,
AT2G15910, ASPGB1, AT2G13542, AT1G26880, AT5G19050, CYCD3;1, RPB5D, AT2G15012, AT4G19220, ATAUX2-11, AT3G27809, AT1G73340, AT3G23060, PP2-A7, AT3G29760, AT3G55960, AT3G16580, RPP27, AAE17, STK, AT4G15650, AT3G44205, AT1G35350, AT5G63200, PUB23,
AT2G35090, AT5G53140, AT1G72800, CIP7, AT2G28390, AT3G21080, AT5G51650, AT1G69590, AT3G27470, ALAAT2, HDA15, AT5G47310, TOM3, AT5G23390, AT2G28370, AT4G08871, AT2G30310, AT3G30733, AT1G30935, AT3G29515, AT1G51350, AT5G51055, AT3G61962, DABB1, TBL34,
ATG12A, AT3G55930, AT1G32650, AT5G28524, SEX4, AT1G04480, AT4G04495, NF-YB8, AT4G33910, AT3G07210, MYB99, AT1G04280, AT1G23050, UMAMIT30, RAP2.7, AT3G15605, CYP78A9, AT4G22620, CYP71B18, AT3G49950, GAMMA-TIP, NET1B, AT2G28810, NET4A, AT5G46875,
AT2G26620, AGO2, PIMT2, RSR4, AT1G68390, CYP710A4, AT5G07770, AT2G43220, AT2G29220, AT1G30940, AT3G57400, AT5G19240, ORC1A, AT3G53294, AT2G20010, AT2G42480, MAX2, AT1G69570, AT3G57490, AT2G02170, AT3G20640, AT2G16905, AT1G05650, AT5G61490, AT2G23673,
NDR1, AT3G45525, WRKY6, AT4G09480, DRB3, GolS6, AT1G36490, AT5G43015, PIRL6, AT4G06632, CYB-1, AT2G10450, AT5G47620, AT4G16195, COBL2, AT5G28886, CIPK4, SK12, AT2G20650, CPI1, AT5G17110, AT2G34150, AT1G45040, AT2G10110, AT5G38370,
KEA4, AT2G10340, AT1G15130, AT4G18425, AT1G61670, AT5G32975, AT4G26790, AT4G13590, AT4G15630, AT3G63210, AT4G20880, EMB1080, AT5G47050, AT3G33572, AAPT2, PAB3, AT4G18970, AT5G53800, AT1G36140, AT3G44240, AT1G34470, AT5G55410, bZIP19, RR18, AT2G28690,
AT5G42635, AT3G14260, AT3G52630, AT4G06538, AT4G21920, AT5G52280, AT5G55505, MYB10, AT3G29034, AT3G48420, AT1G09460, AT5G43920, CDA1, AT5G18750, KCS5, XIG, AT2G36885, AT3G22710, AT1G53110, CLC-A, IGMT1, AT2G16240, AT5G43535, AT5G48140, AFH14,
AT4G18860, YDA, MAPKKK20, AT3G09130, PLP6, AT2G34670, ASA1, AT4G27850, P4H5, AT5G44770, AT1G42705, PIP3, CYP718, PATL2, AT5G15175, AT3G55590, AT5G49800, AT5G67610, AT4G30150, AT3G56770, AT1G21738, AT5G26673, AT3G62570, NUDT8, AT1G21950,
AT5G11660, PIP2;5, AT1G49360, AT1G03820, AT3G27327, AT1G54610, AT4G32100, AT4G03728, AT4G22430, AT3G44220, ACR8, UMAMIT44, AT3G42922, AT1G70400, ARI16, AT4G23540, RGLG2, UGT73B5, LBD31, AT3G61330, AT5G29629, NIT2, AT3G29720, AT3G30580, QRT3,
AT5G58540, AT5G07225, GC5, AT1G54950, AT3G01705, RAD52-2, AT3G10815, AT4G08275, UBQ7, AT5G14360, AT1G70209, RIK, AT5G42320, AT5G49210, AT1G61795, AOP2, GRIK2, KTI1, CIPK25, AT2G44090, AT3G58570, PEX10, UMAMIT22, AT5G35610, SYP31,
CYCA2;3, AT1G55690, BCCP2, AT1G27040, AT5G56890, ATNTT2, AT2G05290, UGT78D3, AT5G25305, AT2G01810, TIM23-3, AT4G07940, PLAT3, AT3G05080, MIR165a, AT5G09850, AT5G51845, AT2G04066, MIR169l, AT3G27610, AT1G33570, AT1G31175, LCBK1, AT3G24260, AT3G20460,
GA20OX4, KOM, AT1G66360, WRI4, AT5G66580, AT5G59670, NTF2B, AT4G12360, AT1G08760, AT2G34010, TLP6, ATSK12, AST56, PAP25, PROPEP4, AT1G04330, HDA7, AT4G37550, AT1G40083, AT2G19410, AT1G67700, AT5G15990, EBF1, AT4G29780, AT2G03913,
AT2G11166, AT5G46025, RGF1, AT5G22310, AT1G02060, AT5G08520, AT4G03911, MYB90, ROPGEF10, AT4G39345, AT5G62865, AT2G16140, LON3, AT1G71810, XTH29, ACS2, AT1G53400, BGLU6, AT1G55400, AT4G22400, GolS7, AT3G42478, AT4G32342, AT2G20362, AT2G40120,
ERF3, AT1G22930, ALDH2B7, AT1G57740, CEP1, AT2G07580, TGA10, AT5G19210, AT1G05291, ALL1, AT3G24612, AT2G40745, DLAH, SPO11-2, AT4G14020, BCAT3, AT3G61160, AT3G46320, AT1G75060, AT3G30330, AT5G24130, RNR2B, AT5G06490, AT4G07330, AT3G11591,
AT1G10490, NIC3, PRA1.F1, AT3G30755, GDH2, RING1B, YUC11, PFN2, AT1G75190, AT1G21140, AT3G23770, ATMDAR2, AT3G60940, PHS1, AT1G77330, KCS16, AT1G30020, AT2G05780, AT5G20110, AT5G48900, WPP3, QUL2, AT3G32164, AT3G15480, AT3G60110,
AT2G26110, ARF9, AT5G19740, AT4G39795, ATS1, AT5G28090, AT1G03540, AT1G32280, AT2G31040, NdhL, ASHH1, AT2G05740, AT2G31690, INT4, AT1G31130, Hop2, AT5G18320, AT5G04030, AT2G39851, AT3G04440, AT3G24150, AT2G36970, SGF29a, RPK1, AT3G22430,
AT5G42220, AT5G06570, AT2G15580, AT5G38230, OPT9, AT1G78095, AT3G44955, AT2G44500, AT3G59650, AT5G54145, LBD10, CYP82F1, ATPXG2, DGK7, AT5G35120, COR15B, CYP71B31, AT3G56408, PERK1, AT1G70860, AT2G03821, AT5G56020, AT1G44224, RALFL16, AT3G31068,
CYP702A8, AT2G31850, AT4G11970, AT3G11405, AT1G44150, AT5G25625, AT2G05310, AT1G34640, AT2G28200, AT1G28815, AT5G34887, AT4G31630, SCAMP4, AT1G33130, AT2G27680, AT5G02550, AT1G12665, AT3G50490, AT3G32925, AT5G24206, PDF1.3, AT2G10040, EXPA16, CYP705A5, AT1G35180,
AT4G22440, PPX2, AT5G52140, AFB3, AT5G28295, AT5G25000, AT1G07750, AT5G66950, AT4G33720, AT2G25690, AT3G02790, AT4G00390, SPCH, AT5G40020, BST1, AT1G08315, AT4G01455, AT5G45580, AT3G61980, LCR19, AT1G78476, CSLA01, AT3G43880, AT5G52720, AT1G43150,
AT5G37875, AT3G15330, AT1G48070, AT3G28560, AT1G66880, AT5G20500, AT1G29090, KOR2, AT2G17590, CAS1, AT3G23480, OEP80, EMB2016, AT3G27410, AT5G59055, ORP4A, AtHB23, MAKR2, CYP706A7, AT3G52660, CDF2, OFP15, AGP20, AT5G41800, bZIP52,
AT5G48660, AT2G23700, AT1G46912, AT2G28625, AT3G59765, AT4G30910, AT5G56430, AT4G15460, AT1G27580, scpl31, AT2G05050, AT3G14205, AT2G18010, AT5G45500, AT5G08200, ALPHA-VPE, AT5G28800, SWEET14, CERK1, AT3G33103, PMT1, AT1G43260, AT5G44572, AT3G28260, ALF5,
AT3G25270, SKdZeta, AT5G16040, AT2G34000, AT1G06450, AT4G29920, WAVE5, AT1G34160, GL3, AT4G16610, AT4G04423, CYP79B2, RHC1A, AT1G66320, AT1G26558, AT5G50011, AT5G26740, AT2G14378, scpl22, PIP5K2, AT3G24680, AT5G65240, GA3OX2, AT5G52901, NTL8,
AT2G22335, PS2, AT3G45110, AT3G48770, AT5G20560, AT2G05580, CYP79A4P, MIR172c, AT1G20040, AT2G29360, CYP706A4, AT2G15780, AT3G50130, SCRL14, QQS, CES, AT1G64020, AT2G28130, AT3G43890, AT1G65120, AT5G38290, AT1G77640, AGP17, AT5G02070, AT5G42150,
AT5G65660, WOX12, AT3G42445, AT1G61660, AT3G28295, AT4G01505, IAA9, AT5G20770, AFB2, AT1G64355, EDA16, AT1G31245, AT5G03930, CPC, AT3G10580, AT4G10600, AT5G28469, AT2G27375, AT4G15056, MIR166f, AT2G10480, NTH2, MAN1, AT2G16385, LHB1B1,
AT5G33420, AT3G27950, AT3G29620, AT4G26120, CYP88A3, AT1G22065, AT2G27870, AT4G21903, AT4G05918, AT5G37540, AT2G14450, AT1G26795, AT5G23155, EXO70E1, PPI2, MKK2, AT3G10540, AT1G25300, ARGAH1, AT1G52670, AT3G27090, GAD4, AT4G29440, AT4G12917, AT5G06740,
AT3G44980, AT5G23460, ERL2, AT1G43195, HSFB4, FLA13, MIR845a, CYP96A9, AT2G44830, AT4G07750, FBA8, AT1G12080, TBL25, EC1.5, PMAT2, AT5G04920, AT1G34042, AT5G09445, AT5G43410, AT1G77700, AT5G42430, AT1G65050, AT2G45610, AT2G17060, AT1G35700,
AT4G12950, MEMB12, AMY1, AT4G01245, SDH8, ACO2, AT3G12350, AT5G03330, AT4G22610, AT5G46170, AT5G57655, CPR1, AT5G50175, AT3G26470, AT1G11700, AT5G04045, FUT10, CA2, AT4G00955, AT1G66820, TCL2, AT2G10440, CRCK2, UBC13, AT5G56710,
AT5G25030, AT1G54700, AT1G72880, AT3G04997, VND7, MYBL2, PHV, AT1G69760, Hop1, AT5G51680, AT5G35605, AT3G60760, AT1G43900, MYB7, AT4G26210, AT4G16550, AT1G36485, AT3G61870, ACA4, AT4G39760, AT2G14980, LCR47, TPPE, AT1G21528, AT5G65609,
AT1G33709, AT1G43610, AT2G40630, UMAMIT41, AT4G13572, AT2G17442, AT1G74120, AT2G41870, AT1G49010, AT5G26330, AT3G58260, AT3G23620, FLA1, WRKY75, AT4G36640, CHLI2, AT4G07935, MYB3R-3, AT5G46000, SBT4.13, PPC1, APL, AT1G06070, BON1, AT5G47530,
THO2, BGLU44, AT2G21110, WIP4, AT5G65170, AT3G26265, AT3G29635, AT2G39805, AT1G61050, AT3G25577, AT1G69060, AT5G55055, AT2G12770, AT3G30780, AT4G10860, AT1G60460, EMB3127, AT3G28010, BLH6, AT5G60150, GIS2, AT5G07330, AT1G63835, AT4G28930, NAM,
AT5G42170, AT4G20810, ABCI16, AT3G21360, AT3G04190, AT3G44430, AT3G28321, GRP23, EDA24, AT3G11490, GAUT9, AT2G11800, CYC3B, AT3G60490, LOX5, AT1G29290, AT1G26976, AT1G36360, AT5G11940, BRC1, AT3G04181, AT5G66658, AT3G43090, CHIA, AT1G56420,
AT2G04070, LCR46, AT1G54740, ARF1, MTM1, CYCD3;3, MLO1, UGP2, AT3G45638, CHX16, AT1G22010, AT5G55856, EB1B, PDF1A, AT3G16660, AT1G34580, AT4G15270, AT3G19950, AT1G59725, AT1G03720, UGT71B5, TRFL10, AT2G17830, AT5G59020, TAFII15,
TTN5, PSAH-1, AT1G13970, AT2G17600, SWEET7, AT3G32940, AT1G43040, Haspin, PSB29, AT5G15510, CAM4, NST1, AT4G12140, LBO1, AT3G42178, AT4G10112, AT3G50022, CSTF77, AT3G01513, AT2G16410, ABCG21, AT3G30345, AT1G08910, AT2G22122, AT3G27240

Transcription factor: HB23 (AT5G39760)
